# MP_INCREASED_STARTLE_REFLEX

Organism: Mus musculus
Source: MSigDB 2026.2.Mm, Mammalian Phenotype Ontology

reduced threshold or more severe reflex response to variable stimuli, often auditory; usually measured by amplitude of whole body flinch

Members (307):
Abca2, Abcc5, Abhd15, Acbd3, Adra2c, Afap1l2, AI593442, Ajap1, Akr7a5, Anapc1, Ang, Ap4e1, Ap5b1, Ap5s1, Apoe, Arsj, Arvcf, Atf7, Atp13a3, Atp1a2, Atp1b1, Atp6v0d1, Atxn7l1, Auts2, B3galt2,
B4galnt2, Bacc1, Bahd1, Bcl2l15, Becn1, Bex2, Bfsp1, Bicral, Bltp1, Boc, Brix1, Btbd2, Cant1, Casp2, Ccdc117, Ccnj, Ccnt1, Cct3, Cd22, Cdc123, Cdc37, Cdh2, Cdk13, Cdkn2aip, Cggbp1,
Chrm4, Cldn11, Clk2, Cntnap4, Col11a2, Colec12, Comt, Cpe, Cplx2, Ctnna2, Cttnbp2nl, Cyp7a1, Dagla, Dbnl, Dgkk, Dhtkd1, Dhx30, Dis3, Disc1, Dnajb11, Drd1, Dusp7, Dym, E2f3, Eftud2,
Ehmt1, Enpep, Epb41l1, Epm2a, Esd, Esrra, Exoc3l, F2rl1, Fam43a, Farp1, Fbxo41, Ffar2, Fgf9, Ficd, Fign, Fkbp1b, Fmr1, Gabra1, Gabra3, Gcgr, Gins4, Glra1, Glrb, Gm12258, Gmeb2,
Gng12, Gng7, Gnptg, Golga5, Gpr156, Gpr52, Grhl2, Grik5, Grin1, Grin2a, Grin2b, Grin2d, Gsto1, Guk1, H2az1, H3f3b, Herpud2, Hif1an, Hmbs, Hmgxb4, Id3, Iffo2, Ifit3, Ift74, Igf2bp3,
Il1a, Il6st, Iqgap2, Irgc, Itk, Jakmip2, Jmjd6, Kcna1, Kcnj10, Klhl9, Kpna4, Lama1, Laptm4b, Lilrb4b, Llgl2, Lmtk3, Lrfn2, Lrrc41, Lrrc63, Mboat1, Meis1, Mid1, Miga1, Mipep, Mlx,
Mob2, Mpped2, Mtmr3, Mybbp1a, Myc, Myo3b, Myt1l, Naaladl2, Ncoa7, Nfatc3, Nhs, Nlk, Nmt2, Nol8, Nolc1, Nos1ap, Notch1, Npas3, Npc1, Nrip3, Nsd3, Nufip2, Nxph3, Oplah, Osbpl6,
Ostf1, Otoa, Pacsin2, Paqr6, Pcm1, Peak1, Pgpep1, Phldb2, Phlpp2, Pkia, Pkig, Pkn2, Pla2g5, Plekha5, Plscr1, Pmel, Ppargc1a, Ppy, Prep, Prex2, Prkg1, Prodh, Prpf40a, Psen1, Pspc1,
Ptger1, Ptpra, Pum2, Rab10, Rab3il1, Rab5a, Rab5b, Rabl2, Ralgps1, Rasl11b, Rbm6, Rbpj, Rell1, Rgs18, Rilpl1, Rln3, Rnf166, Rnf187, Rnf41, Rnps1, Rps26, Ryr2, Sarnp, Scrn1, Sec14l4,
Sec61a2, Secisbp2l, Sema3f, Senp7, Septin5, Sgip1, Sgsh, Shank3, Sipa1l1, Slc17a7, Slc29a3, Slc2a3, Slc4a10, Slc5a5, Slc6a1, Slc6a4, Slc8a3, Snap23, Spag7, Spg11, Spin1, Spryd3, Spta1, Src, Srr,
Ss18, Ssbp2, Stambp, Stim2, Stk35, Stx1a, Sufu, Susd6, Syncrip, Syngap1, Syngr2, Tap1, Tbc1d22b, Tcf4, Tex47, Thra, Tmem181a, Tmem185b, Tmem72, Tmub2, Tnks2, Top3a, Trmt2a, Trp53, Tsc1,
Tspan12, Ttbk1, Ttc17, Tvp23b, Ube2a, Ube2h, Ube2m, Ube2o, Ubl7, Ubn1, Ubr7, Uchl1, Ucn, Vdac1, Vps13b, Wbp1l, Wdr38, Zbtb12, Zbtb24, Zbtb5, Zc3h7b, Zfp119a, Zfp326, Zfp422, Zfp462,
Zfp524, Zfp629, Zfp69, Zfp91, Zic2, Zmym2, Zscan10

Exact source: MP:0001488
